Organism: Mus musculus
Source: TFLink, small-scale evidence

Targets (2):
- Hoxb1 (homeobox B1): inferred by curator [TRRUST]; PMID 29087512, 9242495
- Phox2b (paired-like homeobox 2b): inferred by curator [TRED, TRRUST]; PMID 17202159, 15289435, 29087512

Transcription factor: Hoxb2 (homeobox B2)
